Organism: Xenopus laevis
Source: Alliance of Genome Resources disease annotations
Evidence codes: IEA electronic annotation

Associated genes (2):
- ndufs3.L (NADH:ubiquinone oxidoreductase core subunit S3 L homeolog): implicated via orthology, IEA based on NDUFS3 (Hsa)
- ndufs3.S (NADH:ubiquinone oxidoreductase core subunit S3 S homeolog): implicated via orthology, IEA based on NDUFS3 (Hsa)

Disease: nuclear type mitochondrial complex I deficiency 8
A nuclear type mitochondrial complex I deficiency that has material basis in homozygous or compound heterozygous mutation in the NDUFS3 gene on chromosome 11p11.2.
Identifier: DOID:0112081
Synonyms: MC1DN8; NDUFS3-RELATED CONDITION
Parent terms: is a autosomal recessive disease; is a nuclear type mitochondrial complex I deficiency
